Gene set: PMC5558921 F2
Species: Homo sapiens
Database: Enrichr library PFOCR Pathways 2023
Study: PMC5558921
Set type: genes read from a pathway figure of a published paper
Resource: https://pfocr.wikipathways.org/

Genes (10):
POLE POLB FEN1 TDP1 LIG1 PNKP APTX PCNA XRCC1 LIG3
